# L-isoleucine biosynthetic process

Organism: Candida tropicalis MYA-3404
Source: Gene Ontology annotations
Aspect: biological process
Evidence codes: IEA electronic annotation

The chemical reactions and pathways resulting in the formation of L-isoleucine.

Genes annotated directly (3):
- ILV1 (threonine ammonia-lyase): acts upstream of or within, IEA
- ILV2 (acetolactate synthase catalytic subunit): acts upstream of or within, IEA
- HOM2 (aspartate-semialdehyde dehydrogenase): acts upstream of or within, IEA

Identifier: GO:1901705
Synonyms: L-isoleucine anabolism; L-isoleucine biosynthesis; L-isoleucine formation; L-isoleucine synthesis
Parent terms: is a aspartate family amino acid biosynthetic process; is a branched-chain amino acid biosynthetic process
